Gene list: MP:0002841 impaired skeletal muscle contractility
Species: Mus musculus
Database: Enrichr library MGI Mammalian Phenotype 2017
Set type: genes associated with a phenotype

Genes (32):
- Ank1 (ankyrin 1, erythroid)
- Atp2a1 (ATPase, Ca++ transporting, cardiac muscle, fast twitch 1)
- Cacna1s (calcium channel, voltage-dependent, L type, alpha 1S subunit)
- Cacnb1 (calcium channel, voltage-dependent, beta 1 subunit)
- Casq1 (calsequestrin 1)
- Chrne (cholinergic receptor, nicotinic, epsilon polypeptide)
- Cisd2 (CDGSH iron sulfur domain 2)
- Ckm (creatine kinase, muscle)
- Clcn1 (chloride channel, voltage-sensitive 1)
- Col6a1 (collagen, type VI, alpha 1)
- Col6a3 (collagen, type VI, alpha 3)
- Des (desmin)
- Dmd (dystrophin, muscular dystrophy)
- Dmpk (dystrophia myotonica-protein kinase)
- Dst (dystonin)
- Foxj3 (forkhead box J3)
- Jph1 (junctophilin 1)
- Kcnj11 (potassium inwardly rectifying channel, subfamily J, member 11)
- Klhl40 (kelch-like 40)
- Mstn (myostatin)
- Mtmr14 (myotubularin related protein 14)
- Myh1 (myosin, heavy polypeptide 1, skeletal muscle, adult)
- Nos1 (nitric oxide synthase 1, neuronal)
- Ryr1 (ryanodine receptor 1, skeletal muscle)
- Scn4a (sodium channel, voltage-gated, type IV, alpha)
- Sgca (sarcoglycan, alpha (dystrophin-associated glycoprotein))
- Slc2a4 (solute carrier family 2 (facilitated glucose transporter), member 4)
- Srl (sarcalumenin)
- Stac3 (SH3 and cysteine rich domain 3)
- THUMPD3-AS1
- Trim72 (tripartite motif-containing 72)
- Ttn (titin)
